Organism: Homo sapiens
Source: TFLink, small- and large-scale evidence (part 1 of 2)

Targets (4560):
AAGAB, AAMP, AAR2, AARSD1, AATF, ABCA10, ABCA2, ABCA5, ABCA7, ABCB8, ABCB9, ABCC1, ABCC11, ABCC3, ABCC5, ABCD3, ABCF2, ABCG1, ABHD12, ABHD14A, ABHD14A-ACY1, ABHD16A, ABHD17B, ABHD2, ABHD3,
ABHD4, ABHD5, ABITRAM, ABLIM1, ABRACL, ABRAXAS2, ABT1, ABTB2, ACACB, ACAD10, ACAD8, ACAD9, ACADVL, ACBD4, ACBD6, ACCS, ACIN1, ACKR2, ACOT11, ACOT13, ACOT2, ACOT7, ACOT8, ACOX1, ACP2,
ACP6, ACRBP, ACSF2, ACTA2, ACTB, ACTMAP, ACTR1A, ACTR3C, ACTR6, ACTRT3, ACVR1B, ACYP1, ACYP2, ADAM10, ADAM15, ADAM17, ADAMTS1, ADAMTS6, ADAMTS7, ADAMTSL4, ADAMTSL5, ADAP1, ADAP2, ADARB1, ADAT3,
ADCY7, ADCY9, ADGRA3, ADGRB1, ADGRF3, ADGRG1, ADGRG3, ADGRL1, ADGRV1, ADI1, ADIPOR1, ADK, ADNP, ADNP2, ADPGK, ADRA1D, ADSS1, ADSS2, ADTRP, AFF1, AFF4, AFG1L, AFG2B, AFMID, AGAP3,
AGBL5, AGPAT1, AGPAT2, AGR2, AGTPBP1, AHCTF1, AHCY, AHCYL1, AHCYL2, AHI1, AHNAK, AHNAK2, AHRR, AHSA1, AHSA2P, AIFM2, AIM2, AIMP2, AIRIM, AKAP10, AKAP3, AKIRIN1, AKIRIN2, AKNAD1, AKR1A1,
AKR1D1, AKT1S1, AKT3, AKTIP, ALDH1A2, ALDH1B1, ALDH3A2, ALDH3B1, ALDH4A1, ALDH6A1, ALDOA, ALDOC, ALG1, ALG10, ALG10B, ALG14, ALG1L1P, ALG5, ALG8, ALKBH1, ALKBH2, ALKBH5, ALKBH6, ALKBH8, AMACR,
AMDHD2, AMFR, AMIGO2, AMMECR1, AMN1, AMOTL2, AMPD2, AMPD3, ANAPC13, ANAPC15, ANG, ANGPTL4, ANK1, ANK3, ANKDD1B, ANKH, ANKMY2, ANKRD1, ANKRD11, ANKRD12, ANKRD13A, ANKRD13C-DT, ANKRD13D, ANKRD17, ANKRD24,
ANKRD33B, ANKRD34A, ANKRD36C, ANKRD40, ANKRD40CL, ANKRD42, ANKRD50, ANKRD52, ANKRD54, ANKRD9, ANKS1A, ANKS1B, ANKS3, ANLN, ANO10, ANO6, ANO8, ANP32E, ANTXRL, ANXA11, ANXA2, ANXA2R, ANXA3, ANXA5, ANXA6,
AOPEP, AP1M1, AP1M2, AP1S2, AP2A1, AP2B1, AP2S1, AP3B1, AP3B2, AP3M1, AP3S1, AP4B1, AP4E1, AP4S1, AP5Z1, APBA3, APBB3, APC, APEX1, APLF, APOM, APOO, APP, APPBP2, APPL1,
APRT, APTX, AQP10, ARAF, ARAP1, ARAP3, ARB2A, ARF5, ARFGAP2, ARFGEF2, ARFIP1, ARFRP1, ARHGAP1, ARHGAP10, ARHGAP11B, ARHGAP12, ARHGAP19, ARHGAP21, ARHGAP29, ARHGAP31, ARHGAP4, ARHGAP5, ARHGEF11, ARHGEF16, ARHGEF17,
ARHGEF2, ARHGEF6, ARHGEF7, ARID1A, ARID1B, ARID2, ARID4A, ARIH2, ARL1, ARL14, ARL14EPL, ARL2, ARL2-SNX15, ARL4A, ARL6, ARL6IP1, ARL6IP6, ARMC5, ARMC6, ARMC8, ARMC9, ARMCX5, ARMCX6, ARMH3, ARMH4,
ARNT, ARPC4, ARPC4-TTLL3, ARPC5L, ARRB2, ARRDC1, ARRDC2, ARRDC3, ARSJ, ARSK, ARV1, ASAH1, ASB3, ASB9, ASCC1, ASCC2, ASCC3, ASDURF, ASF1B, ASGR1, ASH1L, ASIC1, ASNS, ASNSD1, ASPHD1,
ASTE1, ASXL1, ATAD1, ATAD2B, ATAD3B, ATE1, ATF3, ATF5, ATF6, ATF7, ATF7-NPFF, ATG101, ATG12, ATG13, ATG16L2, ATG3, ATG4C, ATG5, ATL2, ATL3, ATM, ATP11B, ATP13A4, ATP1B3, ATP23,
ATP2A3, ATP2B4, ATP2C1, ATP5F1A, ATP5F1B, ATP5F1D, ATP5F1E, ATP5MC1, ATP5MC3, ATP5MF, ATP5MF-PTCD1, ATP5MK, ATP5PB, ATP5PD, ATP5PO, ATP6AP2, ATP6V0A1, ATP6V0B, ATP6V0C, ATP6V0D1, ATP6V0E1, ATP6V1B2, ATP6V1C1, ATP6V1D, ATP6V1G1,
ATP6V1G2, ATP6V1G2-DDX39B, ATP7B, ATP8A1, ATP8B3, ATP8B4, ATPAF2, ATPSCKMT, ATR, ATRAID, ATRX, ATXN1, ATXN10, ATXN1L, ATXN2, ATXN2L, ATXN3, ATXN7L1, AUP1, AURKAIP1, AVEN, AVPI1, AXDND1, AZI2, B3GALNT2,
B3GAT3, B4GAT1, BABAM1, BACH2, BAD, BAG6, BANP, BAP18, BARHL1, BAX, BAZ1B, BAZ2A, BBOF1, BBS1, BBS4, BBX, BCAP29, BCAR1, BCAR3, BCAS3, BCAT1, BCCIP, BCDIN3D, BCL2, BCL2L2,
BCL6, BCL7B, BCL9, BCLAF1, BDH1, BECN1, BEGAIN, BEND3, BEST3, BET1, BFSP1, BHLHE41, BICRAL, BIN1, BIRC2, BIRC5, BIVM, BKGD, BLM, BLOC1S1, BLOC1S2, BLOC1S6, BLVRB, BLZF1, BMPR1A,
BNC2, BOD1, BOLA1, BOP1, BORCS5, BORCS6, BPGM, BRAP, BRAT1, BRCA1, BRCA2, BRD2, BRD7, BRIP1, BRIX1, BRMS1L, BRPF1, BRPF3, BRSK1, BRWD1, BSCL2, BSDC1, BSG, BTBD19, BTD,
BTN2A2, BTRC, BUB1B, BUB3, BYSL, BZW1, BZW2, C10orf90, C11orf21, C11orf24, C12orf43, C12orf60, C12orf76, C14orf119, C17orf58, C17orf75, C19orf38, C19orf44, C19orf47, C19orf48P, C19orf53, C19orf73, C19orf81, C1D, C1orf159,
C1orf216, C1orf226, C1QBP, C1QL1, C1QL4, C1QTNF1, C1QTNF6, C1S, C2, C21orf91, C2CD2L, C2CD3, C2CD5, C2orf15, C2orf42, C3, C3AR1, C3orf86P, C4orf33, C5AR2, C5orf46, C6orf120, C6orf132, C6orf15, C6orf52,
C6orf62, C6orf89, C8G, C8orf44, C9, C9orf43, C9orf85, CA1, CA11, CA13, CABLES2, CABP1, CACNA1A, CACNA1C, CACUL1, CALCOCO1, CALD1, CALHM3, CALM1, CALM2, CALM3, CALR, CALR3, CAMK2N2, CAMKK1,
CAMKK2, CAMKMT, CAMSAP2, CAMTA1, CANX, CAPG, CAPN1, CAPN10, CAPN15, CAPN2, CAPN7, CAPS2, CAPZB, CARD6, CARD8, CARHSP1, CARINH, CASC3, CASK, CASP10, CASP2, CASP9, CASS4, CAST, CATSPERD,
CATSPERE, CAV1, CAVIN3, CBFB, CBLL1, CBX3, CBX4, CBX5, CBY1, CC2D1A, CC2D2B, CCDC117, CCDC12, CCDC121, CCDC125, CCDC126, CCDC127, CCDC142, CCDC146, CCDC159, CCDC163, CCDC174, CCDC18, CCDC186, CCDC191,
CCDC197, CCDC22, CCDC32, CCDC33, CCDC47, CCDC59, CCDC66, CCDC70, CCDC77, CCDC78, CCDC82, CCDC83, CCDC88A, CCDC88B, CCDC9, CCDC90B, CCDC91, CCM2, CCNB1IP1, CCNB2, CCNC, CCND3, CCNDBP1, CCNG1, CCNH,
CCNI, CCNL1, CCNO, CCNT1, CCNT2, CCNYL1, CCP110, CCPG1, CCR3, CCR7, CCRL2, CCS, CCT3, CCT4, CCT5, CCT7, CD109, CD164, CD22, CD276, CD2BP2, CD320, CD3D, CD44, CD55,
CD59, CD63, CD68, CDA, CDAN1, CDC14A, CDC20, CDC20B, CDC23, CDC25A, CDC25C, CDC26, CDC40, CDC42, CDC42BPA, CDC42SE1, CDC45, CDC50A, CDC5L, CDC6, CDC73, CDCA3, CDCA7L, CDHR3, CDIP1,
CDIPT, CDK1, CDK16, CDK19, CDK4, CDK5, CDK5RAP2, CDK5RAP3, CDK7, CDK9, CDKAL1, CDKL1, CDKL3, CDON, CDR2, CDYL, CEACAM19, CEBPB, CEBPZ, CECR2, CELA2A, CELSR1, CENATAC, CENPA, CENPBD1P,
CENPE, CENPH, CENPK, CENPL, CENPN, CENPP, CENPQ, CENPS, CEP120, CEP128, CEP131, CEP152, CEP162, CEP170, CEP250, CEP290, CEP350, CEP44, CEP55, CEP57L1, CEP63, CEP68, CEP78, CEP83, CEP95,
CERS5, CERT1, CES2, CES3, CES5A, CETN3, CFAP161, CFAP184, CFAP20, CFAP206, CFAP263, CFAP276, CFAP298, CFAP298-TCP10L, CFAP410, CFAP418, CFAP43, CFAP74, CFAP96, CFAP99, CFB, CFD, CFDP1, CFLAR, CGAS,
CGGBP1, CHAC1, CHAF1B, CHAMP1, CHCHD10, CHCHD3, CHCHD4, CHCT1, CHD2, CHD9, CHEK2, CHERP, CHFR, CHIT1, CHM, CHML, CHMP3, CHMP4B, CHMP6, CHP1, CHRNA5, CHRNA9, CHRNB1, CHST11, CHST2,
CIAO2A, CIAO3, CIAPIN1, CIB1, CIB2, CIC, CINP, CIP2A, CIT, CITED4, CIZ1, CKAP5, CKS2, CLASP1, CLCF1, CLCN3, CLCN6, CLCN7, CLCNKB, CLDN12, CLDN6, CLEC16A, CLHC1, CLIC3, CLIP1,
CLIP4, CLK2, CLK3, CLMP, CLN3, CLN5, CLN8, CLNS1A, CLP1, CLPB, CLPTM1L, CLPX, CLSTN1, CLTC, CLU, CLUH, CLYBL, CMBL, CMC1, CMC2, CMSS1, CNBP, CNGB1, CNIH4, CNOT1,
CNOT10, CNOT2, CNOT4, CNOT6, CNOT7, CNOT8, CNP, CNPY2, CNPY3, CNTRL, COA1, COA7, COASY, COBL, COBLL1, COG4, COG5, COG8, COIL, COL12A1, COL25A1, COL6A1, COL7A1, COL9A3, COLGALT1,
COMMD1, COMMD2, COMMD5, COMMD6, COMMD9, COP1, COPA, COPB1, COPB2, COPG1, COPS2, COPS4, COPS5, COPS7B, COQ10A, COQ10B, COQ4, COQ5, COQ6, COQ8B, COQ9, CORO1C, CORO7, CORO7-PAM16, COTL1,
COX11, COX15, COX16, COX20, COX5A, COX7C, COX8A, COXFA4, CP, CPEB3, CPEB4, CPLANE1, CPM, CPNE1, CPNE2, CPQ, CPSF2, CPSF3, CPSF6, CPSF7, CPT1C, CPT2, CR2, CRAT, CRB1,
CRBN, CREB3L2, CREB3L4, CREB5, CREBL2, CREBRF, CREBZF, CREG1, CRELD1, CRHR2, CRIM1, CRTC2, CRY1, CRY2, CRYM, CRYZ, CS, CSDE1, CSF3R, CSKMT, CSMD1, CSNK1D, CSNK1G1, CSNK1G2, CSNK1G3,
CSNK2A1, CSNK2B, CSPG4, CSPP1, CSRNP2, CTC1, CTDNEP1, CTDP1, CTDSPL2, CTH, CTNNA1, CTNNA2, CTNNBIP1, CTNS, CTR9, CTSA, CTSB, CTSC, CTTN, CTTNBP2, CTTNBP2NL, CTU1, CUEDC1, CUL2, CUL4B,
CUL9, CUTA, CWC25, CWC27, CXCL2, CXCL8, CYB561A3, CYB561D2, CYB5B, CYB5D1, CYB5R4, CYBA, CYBC1, CYCS, CYGB, CYP1A1, CYP39A1, CYRIB, CYSTM1, CYTH1, CZIB, DAAM1, DAB1, DAB2, DAD1,
DAG1, DAGLA, DAND5, DAP3, DARS2, DAXX, DAZAP1, DAZAP2, DBNL, DBP, DCAF11, DCAKD, DCLRE1A, DCLRE1C, DCN, DCP1A, DCPH1, DCST2, DCTN5, DCTN6, DCUN1D3, DDB2, DDHD1, DDIAS, DDIT3,
DDX1, DDX18, DDX21, DDX23, DDX25, DDX27, DDX39A, DDX42, DDX46, DDX47, DDX5, DDX54, DDX55, DDX56, DDX59, DDX6, DEAF1, DELE1, DENND10, DENND2C, DENND3, DENND4A, DENR, DEPDC1, DEPDC1B,
DEPDC5, DEPDC7, DEPTOR, DESI2, DFFA, DGAT1, DGAT2, DGCR8, DGKA, DGKD, DGKZ, DHRS13, DHRS3, DHRS9, DHX15, DHX30, DHX35, DHX36, DHX57, DHX9, DIAPH1, DIMT1, DIP2A, DIP2B, DIPK2A,
DISP3, DLAT, DLD, DLG2, DLG3, DLGAP5, DLST, DLX4, DMAP1, DMGDH, DMPK, DMRTA2, DMTF1, DNAAF10, DNAAF3, DNAAF5, DNAH11, DNAI4, DNAJA2, DNAJA3, DNAJB11, DNAJB12, DNAJB2, DNAJB4, DNAJB9,
DNAJC14, DNAJC16, DNAJC17, DNAJC18, DNAJC2, DNAJC24, DNAJC25, DNAJC25-GNG10, DNAJC28, DNAJC7, DNAJC8, DNASE1L1, DNASE1L3, DNASE2, DNHD1, DNLZ, DNM1, DNM1L, DNM2, DNM3, DNMT1, DNPEP, DNPH1, DNTTIP1, DOCK2,
DOHH, DOK1, DOLK, DOLPP1, DONSON, DPCD, DPF3, DPH3, DPM1, DPP3, DPP7, DPP8, DPP9, DPY19L1, DRAM1, DRAM2, DRC10, DRC3, DRC9, DROSHA, DSE, DSN1, DSTYK, DTNA, DTX3L,
DTX4, DUS3L, DUSP14, DUSP16, DUSP19, DUSP23, DUSP7, DUT, DVL2, DYNC1I2, DYNC2LI1, DYNLRB1, DYNLRB2, DYNLT1, DYNLT3, DYRK1A, DYRK1B, DYRK4, DYSF, DZIP1L, DZIP3, E2F3, E2F6, EAF2, EBAG9,
EBP, ECE1, ECH1, ECHS1, ECM1, ECSIT, ECT2, EDC3, EDEM2, EDN2, EED, EEF1A1, EEF1AKMT2, EEF1AKMT3, EEF1D, EEF1G, EEF2, EEF2K, EEIG2, EFCAB14, EFCAB5, EFEMP2, EFHC1, EGFL7, EGLN2,
EGLN3, EGR1, EGR2, EHBP1, EHBP1L1, EHD1, EHD2, EHD4, EHMT1, EHMT2, EIF1, EIF1B, EIF2A, EIF2B1, EIF2B5, EIF2S1, EIF2S2, EIF2S3, EIF3A, EIF3B, EIF3F, EIF3H, EIF3I, EIF3L, EIF3M,
EIF4A2, EIF4G1, EIF4G2, EIF5A, EIPR1, ELANE, ELAPOR1, ELAVL1, ELF1, ELF2, ELK4, ELL3, ELMOD3, ELN, ELOC, ELOVL1, ELOVL7, ELP1, ELP3, ELP5, ELP6, EMC3, EMC4, EME1, EML1,
EML2, EML3, EML6, EMP1, EMP3, EMSY, ENC1, ENDOG, ENKUR, ENOX2, ENPP3, ENSA, ENTPD4, ENTPD6, ENTPD7, ENY2, EP400P1, EPB41, EPB41L4A, EPB41L4B, EPG5, EPHB2, EPHB4, EPM2AIP1, EPOP,
EPS15L1, EPS8L1, ERAL1, ERAP1, ERBB3, ERCC4, ERCC6, ERGIC1, ERGIC2, ERH, ERI2, ERLEC1, ERMAP, ERMARD, ERP29, ERP44, ERVK3-1, ESF1, ESPL1, ESRRA, ETS1, ETV2, ETV5, EVI2B, EVPL,
EVPLL, EWSR1, EXD1, EXD3, EXO1, EXO5, EXOC3L1, EXOSC1, EXOSC10, EXOSC8, EYA3, EYS, FA2H, FAAH2, FAAP20, FADD, FADS2, FAF2, FAHD1, FAM107B, FAM111A, FAM114A2, FAM120A, FAM120AOS, FAM135A,
FAM156A, FAM162A, FAM174B, FAM174C, FAM177A1, FAM178B, FAM185A, FAM193B, FAM216A, FAM219B, FAM222A, FAM222B, FAM227A, FAM227B, FAM228B, FAM234B, FAM3C, FAM43A, FAM50B, FAM53C, FAM76A, FAM76B, FAM78A, FAM81A, FAN1,
FANCA, FANCB, FANCD2, FANCI, FANCM, FANK1, FARP1, FAS, FASTKD1, FASTKD3, FASTKD4, FBXL13, FBXL14, FBXL17, FBXL18, FBXL19, FBXL5, FBXO11, FBXO15, FBXO17, FBXO22, FBXO3, FBXO33, FBXO34, FBXO38,
FBXO4, FBXO45, FBXO46, FBXO48, FBXO8, FBXO9, FBXW11, FBXW5, FCER2, FCHO1, FCHO2, FCHSD2, FCRLB, FCSK, FDPS, FEM1A, FEN1, FERRY3, FGD4, FGD6, FGF1, FGF18, FH, FHAD1, FHIP1A,
FHL1, FHL3, FICD, FILIP1L, FIRRM, FIS1, FITM2, FKBP3, FKBP4, FKBP5, FKBP8, FKBP9, FKSG49, FKTN, FLAD1, FLCN, FLII, FLOT1, FLT3LG, FLVCR1, FLVCR2, FLYWCH2, FMC1, FMN1, FMO4,
FMO5, FNBP1, FNBP4, FNDC11, FNDC3B, FNIP1, FNTA, FOSL1, FOSL2, FOXA1, FOXF1, FOXK2, FOXO6, FOXP2, FOXP4, FPGT, FRA10AC1, FRAT1, FRAT2, FRMD6, FRS3, FRY, FSIP1, FSTL3, FTCDNL1,
FTO, FTSJ1, FUBP1, FUBP3, FUS, FUT8, FUZ, FXYD2, FYRD1, FZD1, FZD4, FZD7, FZR1, G3BP1, G6PC3, GABBR1, GABPB1, GABPB2, GABRA1, GAL3ST4, GALE, GALK2, GALM, GALNS, GALNT4,
GALNT6, GALNT9, GALNTL5, GALT, GAPVD1, GARNL3, GARRE1, GARS1, GART, GAS2L3, GAS6, GAS7, GATA3, GATAD2A, GATAD2B, GATC, GBA1, GBE1, GCDH, GCH1, GCHFR, GCLC, GCLM, GCNT2, GCNT3,
GCSH, GDF11, GDF15, GDF5, GDF9, GDPD5, GEMIN6, GEMIN8, GET1, GET3, GET4, GFM1, GFOD2, GGA1, GGA3, GGCT, GGCX, GHDC, GID4, GINM1, GINS2, GINS3, GIPC1, GIPC2, GIT1,
GJC1, GK, GLA, GLB1, GLB1L2, GLCCI1, GLG1, GLI3, GLIPR1L2, GLMN, GLOD4, GLRA1, GLRX, GLT8D2, GLYR1, GMDS, GMNN, GMPR2, GNA13, GNAI2, GNAI3, GNAT2, GNB2, GNB5, GNG3,
GNG5, GNL2, GNL3, GNL3L, GNPDA1, GNPNAT1, GNS, GOLGA1, GOLGA5, GOLGB1, GOLIM4, GOLM2, GOLPH3, GOLT1B, GORAB, GORASP2, GOSR1, GOSR2, GOT1, GP6, GPAM, GPANK1, GPATCH2, GPATCH2L, GPATCH4,
GPATCH8, GPBP1L1, GPHN, GPHRB, GPI, GPN1, GPN3, GPNMB, GPR108, GPR137, GPR176, GPR183, GPR20, GPR3, GPR37L1, GPRC5A, GPRC5C, GPT2, GPX1, GPX4, GPX8, GRAMD1A, GRAMD1C, GRAMD2B, GRAMD4,
GRAP2, GRIPAP1, GRK4, GRK6, GRN, GRPEL2, GRSF1, GRWD1, GSDMD, GSDME, GSE1, GSK3A, GSK3B, GSPT1, GSS, GSTO1, GTF2A1, GTF2E1, GTF2E2, GTF2H1, GTF2H3, GTF2H4, GTF3A, GTF3C1, GTF3C4,
GTPBP10, GTPBP2, GTPBP3, GTPBP6, GTPBP8, GUF1, GUK1, GUSB, GVQW3, GXYLT1, GXYLT2, GYG1, GYPA, GYPB, GYPE, GYS1, H1-3, H2AC11, H2AC20, H2AC25, H2AC4, H2AZ2, H2BC14, H2BC15, H2BC21,
H2BC26, H2BC3, H2BC5, H3-3A, H3C1, H4C1, H6PD, HACL1, HACL2, HAGH, HAGHL, HAPSTR1, HARS1, HARS2, HAT1, HAUS1, HAUS2, HAUS5, HAUS8, HBD, HBP1, HBS1L, HCFC1R1, HCFC2, HCN3,
HDAC11, HDAC2, HDAC5, HDAC6, HDAC7, HDAC9, HDDC2, HDGF, HDGFL2, HEATR1, HEATR5B, HECW1, HECW2, HELB, HELLS, HELQ, HELZ, HEMGN, HEMK2, HENMT1, HEPH, HERC1, HERPUD1, HES4, HESX1,
HEXA, HEXIM1, HHEX, HID1, HIF1A, HIGD2B, HIKESHI, HILPDA, HIP1R, HIPK1, HIPK3, HIRIP3, HIVEP1, HIVEP3, HJV, HK1, HK2, HKDC1, HLA-DMA, HLCS, HM13, HMBOX1, HMBS, HMG20A, HMGCL,
HMGN2, HMGN4, HMOX2, HNRNPA1, HNRNPA2B1, HNRNPAB, HNRNPC, HNRNPD, HNRNPF, HNRNPH1, HNRNPH2, HNRNPLL, HNRNPU, HNRNPUL1, HOMER2, HOXA1, HOXA11, HOXA13, HOXA5, HOXA6, HOXA7, HOXA9, HOXB6, HOXB7, HOXC11,
HOXC13, HOXC6, HOXC9, HP1BP3, HPD, HPS1, HPS3, HPS5, HPSE, HRH1, HROB, HS2ST1, HSD11B1L, HSD17B14, HSD3B7, HSH2D, HSP90AA1, HSP90AB1, HSP90B1, HSPA13, HSPA14, HSPA1A, HSPA1B, HSPA1L, HSPA5,
HSPA6, HSPA9, HSPB6, HSPBAP1, HSPBP1, HSPH1, HTR1D, HTR3A, HTR5A, HTRA2, HUWE1, HYAL1, HYAL2, HYCC1, HYOU1, IBA57, IBTK, ICE1, ICE2, ID1, ID3, IDH1, IDH2, IFI16, IFIT2,
IFIT5, IFRD1, IFRD2, IFT172, IFT20, IFT38, IFT52, IFT70A, IFT70B, IFT74, IFT88, IFTAP, IGBP1, IGDCC4, IGF1R, IGF2BP1, IGF2BP2, IGF2BP3, IGHMBP2, IK, IKBKE, IKBKG, IKZF4, IL15RA, IL17RC,
IL18RAP, IL1R1, IL20, IL27RA, IL40, IL5, IL6R, IL6ST, IL7R, ILF2, ILF3, ILKAP, ILRUN, IMMP1L, IMMP2L, IMMT, IMP3, ING1, ING3, INHA, INKA2, INO80, INO80E, INPP5B, INPP5K,
INSIG1, INTS13, INTS15, INTS2, INTS3, INTS4, INTS5, INTS9, INVS, IP6K1, IP6K2, IPO11, IPO4, IPO5, IPO7, IPO8, IQCB1, IQCH, IQCK, IQCN, IRAK4, IRF2BP1, IRF3, IRF9, IRS2,
IRX5, ISG15, ISG20, ISG20L2, ISOC2, IST1, ISY1, ITCH, ITFG2, ITGA5, ITGA7, ITGAV, ITGAX, ITGB1, ITGB1BP1, ITGB3BP, ITGB5, ITGB8, ITK, ITPKA, ITPR2, ITPRIP, ITPRIPL2, ITSN1, IZUMO2,
JKAMP, JMY, JOSD1, JOSD2, JPH2, JPT1, JRK, JRKL, JTB, JUNB, JUP, KANK3, KANSL3, KANTR, KASH5, KAT14, KAT5, KAT6A, KATNAL1, KATNB1, KATNIP, KAZALD1, KBTBD2, KBTBD6, KBTBD7,
KCNAB2, KCNB1, KCNK1, KCNK5, KCNMB4, KCNQ2, KCTD11, KCTD13, KCTD14, KCTD16, KCTD19, KCTD2, KCTD20, KCTD21, KCTD3, KDM2A, KDM4A, KDM4B, KDM4C, KDM5A, KDM8, KHDC1, KHDRBS1, KHDRBS3, KHSRP,
KIAA0319L, KIAA0586, KIAA0825, KIAA1328, KIAA1586, KICS2, KIF11, KIF13A, KIF18B, KIF1B, KIF20B, KIF22, KIF3B, KIF9, KIFBP, KIFC1, KIFC3, KIRREL1, KIRREL3, KIZ, KLF11, KLF2, KLF4, KLHL12, KLHL18,
KLHL20, KLHL27, KLHL28, KLHL35, KLHL7, KMT2D, KMT2E, KMT5B, KMT5C, KNSTRN, KPNA6, KPNB1, KRABD2, KRABD3, KRCC1, KRR1, KRT16, KRT17, KRT18, KRT19, KRT8, KRTAP2-3, KRTAP2-4, KRTCAP2, KTN1,
KXD1, KYAT3, L3HYPDH, L3MBTL1, LAMB1, LAMB3, LAMB4, LAMC1, LAMP1, LAMTOR1, LAMTOR2, LAPTM4A, LARP1, LARP1B, LARP4, LARS1, LARS2, LATS1, LBHD1, LBR, LCA5, LCMT2, LCORL, LDAH, LDB3,
LDHD, LDLR, LDLRAP1, LEMD2, LENG8, LEO1, LETM2, LETMD1, LGMN, LIG4, LIMA1, LIMD1, LIN28A, LIN28B, LIN37, LIN52, LIN54, LIN7C, LIN9, LIPA, LLPH, LMAN1L, LMAN2, LMBR1L, LMBRD2,
LMNA, LMNB1, LMNTD1, LMTK1, LMTK3, LNX2, LOC402624, LOC441493, LONRF1, LONRF3, LOX, LPAR1, LPCAT4, LPIN3, LPP, LPXN, LRBA, LRFN4, LRIF1, LRIG2, LRMDA, LRP1B, LRPPRC, LRRC23, LRRC27,
LRRC28, LRRC36, LRRC37A3, LRRC37B, LRRC40, LRRC41, LRRC46, LRRC49, LRRC58, LRRC8A, LRRK1, LRTOMT, LRWD1, LSG1, LSM14A, LSM4, LSM8, LSP1, LSR, LTA4H, LTAP1, LTBP1, LTBR, LTV1, LUC7L,
LUC7L2, LY6E, LYPLA2, LYRM1, LYSMD1, LYST, LZIC, LZTS2, MAD1L1, MAD2L1, MAD2L1BP, MAD2L2, MADCAM1, MADD, MAF1, MAFK, MAGI3, MAGOH, MAK, MALT1, MAN1A1, MAN1B1, MAN2A2, MAN2C1, MANBAL,
MAOA, MAP2K1, MAP2K2, MAP2K3, MAP2K5, MAP3K12, MAP3K13, MAP3K6, MAP3K7CL, MAP3K9, MAP4, MAP4K2, MAP4K5, MAP7D1, MAP7D3, MAPDA, MAPK13, MAPK1IP1L, MAPK6, MAPK8IP3, MAPKAPK5, MAPKBP1, MARCHF10, MARCHF2, MARCHF4,
MARCHF5, MARCHF6, MARCHF8, MARF1, MASP1, MASP2, MAST2, MASTL, MAT2A, MAT2B, MATCAP1, MATCAP2, MATR3, MAU2, MAX, MBD3, MBD6, MBNL1, MBNL3, MBOAT2, MBOAT7, MBTD1, MBTPS2, MCCC1, MCCC2,
MCF2L, MCL1, MCM4, MCM5, MCOLN1, MCRIP1, MCRIP2, MCRS1, MDC1, MDH1, MDH2, MDK, MDM2, MDM4, MDP1, ME1, MEAF6, MEAK7, MECOM, MECR, MED11, MED12, MED15, MED17, MED20,
MED23, MED26, MED27, MED28, MED29, MED30, MEF2A, MEF2C, MEGF11, MEGF9, MEIG1, MEIS1, MELTF, MEPCE, MET, METRNL, METTL1, METTL13, METTL18, METTL21A, METTL25, METTL26, METTL6, METTL9, MEX3C,
MFAP3, MFAP3L, MFAP5, MFN1, MFN2, MFSD1, MFSD11, MFSD12, MFSD2B, MFSD6, MGA, MGRN1, MIA2, MIB1, MICAL2, MICAL3, MICB, MICOS10, MICOS10-NBL1, MICOS13, MID1, MIDEAS, MIDN, MIEF1, MIEF2,
MIER3, MIMS1, MINDY1, MIPOL1, MIS18BP1, MISP, MITD1, MITF, MIX23, MKLN1, MKNK2, MLF2, MLH1, MLST8, MMACHC, MMP10, MMP19, MMRN2, MMS22L, MMUT, MNAT1, MND1, MOCS3, MOK, MORC2,
MORF4L1, MORF4L2, MORN2, MORN4, MORN5, MOSPD2, MOSPD3, MOV10, MPDU1, MPI, MPIG6B, MPLKIP, MPND, MPV17L2, MPZ, MR1, MRM3, MROH8, MRPL10, MRPL13, MRPL16, MRPL22, MRPL24, MRPL27, MRPL30,
MRPL32, MRPL34, MRPL36, MRPL4, MRPL41, MRPL46, MRPL48, MRPL50, MRPL51, MRPL53, MRPL54, MRPL55, MRPL9, MRPS11, MRPS12, MRPS14, MRPS15, MRPS16, MRPS17, MRPS18C, MRPS21, MRPS23, MRPS25, MRPS27, MRPS30,
MRPS35, MRPS7, MRTFA, MS4A6A, MS4A6E, MSANTD3, MSH2, MSL3, MSTO1, MT-ATP6, MT-CO2, MT-CO3, MT1X, MTARC2, MTBP, MTCH1, MTCH2, MTCP1, MTDH, MTERF3, MTF1, MTF2, MTHFD1, MTHFR, MTIF2

Transcription factor: SMARCC2 (SWI/SNF related BAF chromatin remodeling complex subunit C2)
